Organism: Homo sapiens
Source: GenCC gene-disease validity submissions

Genes (1):
- PRDX3 (peroxiredoxin 3): moderate (autosomal recessive, Ambry Genetics); strong (autosomal recessive, Labcorp Genetics (formerly Invitae)) PMID:33889951; moderate (autosomal recessive, G2P) PMID:35766882

Disease: spinocerebellar ataxia, autosomal recessive 32
Identifier: MONDO:0859245
